# ZNF292 (zinc finger protein 292)

Organism: Homo sapiens
Source: ChEA3 tissue library, pancreas
Content: genes co-expressed with the factor in samples of this tissue

Co-expressed genes (300):
JMJD1C, REV3L, CHD2, KMT2C, NPIPB4, ASH1L, GPATCH2L, ASB15, BRD7P4, PCM1, ZNF442, RP11-30B1.1, ATP9B, NPM1P30, RPL36AP48, RP11-393I2.2, ZC3H6, TRIM33, AC004893.10, TAC4, KMT2A, AAK1, SETD2, ATXN7, AHI1,
FKBP1AP2, PHF21A, BTBD18, LRP2BP, RSRC2, RBBP6, SPRED3, RICTOR, VN1R17P, PBOV1, AC069063.2, RP11-317F20.2, UBQLN1P1, RPL31P20, RP11-382B18.5, WDR19, AL596220.1, LRRC37B, RP11-82O19.2, VPS13B, SKINT1L, RLIMP1, BAZ2B, PSMD8P1, LHFPL5,
RP11-271K11.5, BRD10, AP000860.2, SPEN, RPL12P20, MTRNR2L10, USF3, MFSD1P1, SOX5, LCOR, AGKP1, ANKHD1, OR4A14P, AC008074.1, PHIP, MTND5P26, RP11-340C20.3, MTRNR2L6, ORC4, CTD-2339M3.1, KCNAB1, KLF7, NECTIN4-AS1, RP11-537I16.2, EP300,
CIR1P2, COX6CP13, HSPD1P11, PDZK1P1, ETV6, POU2F1, SMG1P1, INO80D, ITSN2, MDM4, UBN2, RP11-6L6.2, OMG, RP11-383J24.2, DTNA, RP11-157L3.6, PHF3, DAPK2, RP11-392A14.9, PABPC1P11, ZNF655, SMG1, TPM3P1, CNKSR3, ZNF382,
GJB7, CCDC186, MTND2P2, PER2, RUNX1T1, RNF32, REL, BP-21201H5.1, BLOC1S6, PRDM2, RP11-568G11.4, LRRC37A3, SLC24A1, CTC-421K24.1, BRCC3P1, MAPK6P3, MAP1B, MTND1P3, AGO3, SLC10A5, AC090154.1, HYDIN2, ATP5MFP6, CBLL2, MTCYBP3,
IQCN, OFD1P7Y, SPATA6L, MASP2, RP11-573M3.3, RP11-571F15.2, RP11-328C8.2, MTND4LP16, RP11-927P21.6, CNTNAP5, HIVEP1, ZNF791, GATAD2B, PRR14L, SUMO2P8, TET2, DENND4A, GS1-115G20.2, DNAJC19P1, ZNF264, MTRNR2L1, KCNJ9, MTCO2P11, ZNF774, RP11-382A20.1,
GARS1P1, MTND4P14, AC009060.1, FAM241A, ZNF555, RP11-1023L17.1, SLC35F4, NEBL, NUTM2HP, TNRC6B, RP11-834C11.7, RP11-332O19.2, LINC01347, XRN1, SMG1P4, SUMO2P14, RALGAPA1P1, RP11-226E21.4, HELZ, MIA2, NIPBL, RGPD6, MTRNR2L12, TAS2R15P, SHPRH,
RP11-448K10.1, ATP6V0A2, RP11-182I10.1, CLIP1, RP11-274B21.1, PLGLB1, DST, DMTF1, HSPE1P28, KIF27, ZNF75BP, VPS13C, MTND4P10, KANSL1, LRCH3, AC004824.1, AC004824.2, AKAP6, AMMECR1LP1, NCBP3, NPY6RP, EIF4BP5, IFNNP, ATOSA, CACNA1D,
KCTD9P5, AC131263.1, ACKR2, SMG1P3, RP11-713H12.2, RP11-548H18.2, KMT2E, ZC3H14, NIFKP8, SYF2P2, MTND6P5, ZNF37A, DAO, MTND5P2, RP11-113D19.9, PPP3R2, FOXP1, MTCO3P17, WHAMM, RP11-927P21.12, PRRC2C, MTCO3P44, PCDHGA8, RP11-814E24.1, RP11-34H11.6,
HMGN1P2, TRPM6, MORC4, IL31, RFKP1, RP1-128O3.5, EIF2AP4, RP11-668G10.2, EEF1B2P7, ZNF571, DNAJB7, RP11-334A14.2, CACNA1C, KCNJ13, ZNF280D, ZNF746, USP8, RP11-587P21.1, HIVEP2, GSG1, DNAJC19P6, EXPH5, TSTD2, WDFY2, CENPC,
HSPA8P19, OCLM, CLIP3, C1QTNF7, AP000687.1, PLET1, HADHAP1, AP004289.2, CTD-2014N11.2, SREK1, MBD5, ABI2, CTB-95B16.1, RP11-456A14.1, OLA1P1, PCF11, DNAJC19P5, MTCYBP32, FRY, AL023875.1, RP11-12A20.11, CTA-298G8.2, DSCAM, FABP5P5, RP11-1113L8.6,
POU6F2, MTCO3P2, RP11-1113C11.2, ZNF608, DIP2C-AS1, RP5-859I17.3, RP3-453I5.2, TMEM45A, BMS1P1, RP11-568J23.7, MTCO1P19, TMF1, RP11-478C6.4, USP49, RP11-312B8.2, EP400P1, ELF2, RP11-216M21.1, BPTF, BRAF, PXK, EPC1, CTD-2027I19.2, ZNF814, ZNF154
